Regulator: COPS2 (COP9 signalosome subunit 2)
Organism: Homo sapiens
Source: RegNetwork

Targets (20):
- COPS2 (COP9 signalosome subunit 2)
- COPS3 (COP9 signalosome subunit 3)
- COPS4 (COP9 signalosome subunit 4)
- COPS5 (COP9 signalosome subunit 5)
- COPS6 (COP9 signalosome subunit 6)
- COPS7A (COP9 signalosome subunit 7A)
- COPS8 (COP9 signalosome subunit 8)
- CUL5 (cullin 5)
- GFER (growth factor, augmenter of liver regeneration)
- GPS1 (G protein pathway suppressor 1)
- IRF8 (interferon regulatory factor 8)
- MAPK8 (mitogen-activated protein kinase 8)
- NIF3L1 (NGG1 interacting factor 3 like 1)
- NR0B1 (nuclear receptor subfamily 0 group B member 1)
- NR2F1 (nuclear receptor subfamily 2 group F member 1)
- RARA (retinoic acid receptor alpha)
- RXRA (retinoid X receptor alpha)
- THRA (thyroid hormone receptor alpha)
- THRB (thyroid hormone receptor beta)
- TP53 (tumor protein p53)
